# Y-linked spermatogenic failure 2

Organism: Rattus norvegicus
Source: Alliance of Genome Resources disease annotations
Evidence codes: IEA electronic annotation

A spermatogenic failure that is characterized by nonobstroctive azoospermia or oligozoospermia that has material basis in interstitial deletions on the Yq11.221 chromosomal region.

Associated genes (1):
- Usp9y (ubiquitin specific peptidase 9, Y-linked): implicated via orthology, IEA based on USP9Y (Hsa)

Identifier: DOID:0070187
Synonyms: HYPOSPERMATOGENESIS, NONOBSTRUCTIVE, Y-LINKED; nonobstructive azoospermia, Y-linked; nonobstructive spermatogenic failure, Y-linked; SPGFY2; Y-linked nonobstructive oligospermia; Y-linked nonobstructive oligozoospermia
Parent terms: is a Y-linked monogenic disease; is a spermatogenic failure
